Transcription factor: MTERF1 (mitochondrial transcription termination factor 1)
Species: Homo sapiens
Database: ChEA3 tissue library, retina
Content: genes co-expressed with the factor in samples of this tissue

Co-expressed genes (300):
ZNF169, PPHLN1, PLG, TEX10, C4orf17, CFL1P1, DUSP11, ZNF273, CLEC2D, SLC25A40, POLR1HASP, LTO1, ACSBG1, ZC3H8, THAP6, TEX35, WDR3, PAXIP1, RP11-646I6.3, SFXN2, UBE3D, RP5-1198O20.5, ADAT2, GATAD1, AC010980.2,
TRNT1, XRCC2, TBC1D7, TAMM41, TSEN2, RHD, ZNF37BP, PGBD2, RPP14, C2orf92, TCEANC2, ZNF891, CCDC90B, ESYT3, POU5F2, CYSLTR2, NUDT16L2P, TPTE2P2, MED17, CFAP20DC, SLC22A25, LLPH, ALG9, TPCN2, ANKUB1,
RP11-226E21.4, RP11-308D16.2, KLRG1, MRPL42, ODF2L, ZNG1F, CEP43, ZG16, KHDC1, STK31, AMD1P4, RP11-705C15.2, ZNF26, AC024560.3, SPP2, PPIP5K2, EPS15P1, PUS7L, USP15, SERTAD4BP, GPR83, F2RL3, POLR2J2, RBM28, DELEC1,
GOLGA2P5, DNAH11, MTCYBP14, ZBTB8B, CCDC150, EFCAB5, FAM111B, AC063976.7, RP11-386I23.1, DFFB, NOX5, CFTR, QTRT2, GBP5, AL365202.1, ZNF788P, GK5, RP11-484L7.2, IBA57, C15orf40, CCDC81, RP11-44D5.1, RP11-678L1.1, FCRLA, KIN,
SLC35A3, EFCAB3, ATG10, FIRRM, ADGRF5P1, ZCCHC4, HINFP, PACRGL, HIBCH, AC010886.2, ZDHHC15, TPTE2P6, SCART1, BET1, LIN28A, RP11-407P18.1, MMS22L, FCRL1, CCDC38, ZKSCAN3, FMO5, SRD5A1, RP11-10O17.1, FER1L5, SEPTIN7P2,
FABP2, RP11-169L17.3, LDHAL6CP, SLC25A34, CCDC83, NBPF9, LRRD1, DLEU1, ASZ1, ZNF200, DNTTIP2, RP11-15J10.8, MRPS5, SEPTIN14, INTS4, HEMK1, NUBPL, GTF2H2, ACBD7, RP11-47I22.4, SPATA6L, ZNF619, B4GALNT2, CC2D2B, NANOG,
RTKN2, ZNF7, RP11-203I2.2, PRDM14, TTC34, AP002962.1, MITD1, ZNF445, RP11-44F14.1, GPALPP1, MARCKSL1P2, DHODH, FER, INTU, DRC8, SLC52A1, RP11-551L14.4, CRACR2A, METTL8, NEU3, ZNF812P, TIGD1, AC004076.7, MCM9, AC007040.11,
FLG2, HNRNPA3P14, EP400P1, HSPBAP1, GFI1B, SLC18A1, MTHFD2L, RP5-1063M23.3, PLA2G4F, RPAP2, TTC16, NOPCHAP1, IRGM, LGALS14, ZBTB8A, VENTX, SMIM31, RP11-64D22.1, POC1B, OAZ3, RP1-274L7.4, RPS4XP5, PTGES3L, BEST3, DBT,
CPN2, RP4-569D19.5, CYP4F8, SUCLG2P4, KIAA2012, LRRC74B, RP11-484L7.1, CYP20A1, IGSF6, CTD-2521M24.4, PDE3B, SLCO4C1, ANKRD20A5P, RP4-701O16.5, PATE4, CEP164P1, CLLU1, RP11-124L9.2, GNL2, PINLYP, SZT2, RP11-453N18.1, PTGIR, LMNTD1, MRNIP,
TPRXL, GCSAML, RSPRY1, XX-CR54.1, IARS2P1, BCORP1, FAM241A, CYP1A2, RP11-749H20.3, ADGRD1, LCN15, HLA-L, ASPA, RP11-9J18.1, KCTD18, HLA-DQA1, PRDM7, LINC00680, ANKMY1, DHRS2, LAX1, DNAJC10, FCRL3, SFT2D2, AGBL2,
KCNV1, ENPP7P8, SLC22A20P, APELA, ZNF19, CHRM5, RP11-536C10.3, RDH16, MTBP, RP11-111M22.2, C3orf49, TFAP4, MTND1P10, RPL7L1P10, ACTG1P9, TTC6, ASB3, ARHGAP15, RP11-229P13.2, TECRL, RP11-597D13.7, AKR7L, MPLKIP, ERI1, CLEC4E,
CIBAR2, RP11-402K9.1, GABPB2, ZNF471, NXNL2, AKAP19, KPNA5, RP11-497H16.7, SAMD3, ABHD18, CARINH, CFAP107, EFHC1, CD3G, NEDD4, SIGLEC15, PCDHGA8, EPPIN, PLEKHA8P1, TMPRSS11B, ELMOD3, S100PBP, ZNF621, CMSS1, RXYLT1
